miR-1306-5p
Mus musculus, TargetScan Mouse

Method: predicted from conserved seed matches in 3' UTRs; 8mer sites are usually the strongest, then 7mer-m8 and 7mer-A1

Predicted targets whose best site is 7mer-1a (35):
Abhd17a Apc Arhgef12 Arpc4 Bcl7a Cbx6 Chd7 Chst1 Cxadr Dnaaf2 Efna4 Fgf4 Fxyd6 Ggcx Gimap6 Gm3625 Gnl1 Golga4 Hipk2 Katnbl1 Letm1 Luc7l3 Nudt12 Orc4 Pigv
Plppr5 Prpf40a Rnd1 Rrp15 Sh3rf2 Tmem178 Txnrd3 Ubfd1 Ubl7 Yipf2

Predicted targets whose best site is 7mer-m8 (92):
- 5730596B20Rik (RIKEN cDNA 5730596B20 gene)
- A930016O22Rik (RIKEN cDNA A930016O22 gene)
- Acp2 (acid phosphatase 2, lysosomal)
- Agap3 (ArfGAP with GTPase domain, ankyrin repeat and PH domain 3)
- Ago1 (argonaute RISC catalytic subunit 1)
- Ago4 (argonaute RISC catalytic subunit 4)
- Akirin1 (akirin 1)
- Arl4c (ADP-ribosylation factor-like 4C)
- Atg9a (autophagy related 9A)
- Bcorl1 (BCL6 co-repressor-like 1)
- Btaf1 (B-TFIID TATA-box binding protein associated factor 1)
- Calcoco1 (calcium binding and coiled coil domain 1)
- Cdk5rap2 (CDK5 regulatory subunit associated protein 2)
- Cep170b (centrosomal protein 170B)
- Chmp4b (charged multivesicular body protein 4B)
- Chrm4 (cholinergic receptor, muscarinic 4)
- Chtf8 (CTF8, chromosome transmission fidelity factor 8)
- Cnot2 (CCR4-NOT transcription complex, subunit 2)
- Cnot6l (CCR4-NOT transcription complex, subunit 6-like)
- Colgalt2 (collagen beta(1-O)galactosyltransferase 2)
- Cpt1b (carnitine palmitoyltransferase 1b, muscle)
- Cygb (cytoglobin)
- Dele1 (DAP3 binding cell death enhancer 1)
- Desi1 (desumoylating isopeptidase 1)
- Diaph1 (diaphanous related formin 1)
- Dpf1 (double PHD fingers 1)
- Dpysl3 (dihydropyrimidinase-like 3)
- Dync1li2 (dynein, cytoplasmic 1 light intermediate chain 2)
- Efnb3 (ephrin B3)
- Eif4g3 (eukaryotic translation initiation factor 4 gamma, 3)
- Fbxl14 (F-box and leucine-rich repeat protein 14)
- Fhip1b (FHF complex subunit HOOK interacting protein 1B)
- Fndc3b (fibronectin type III domain containing 3B)
- Fxr1 (FMR1 autosomal homolog 1)
- Gfod1 (glucose-fructose oxidoreductase domain containing 1)
- Gja1 (gap junction protein, alpha 1)
- Golga7b (golgin A7B)
- Hipk1 (homeodomain interacting protein kinase 1)
- Hras (Hras proto-oncogene, GTPase)
- Igfbp4 (insulin-like growth factor binding protein 4)
- Ipo7 (importin 7)
- Isoc1 (isochorismatase domain containing 1)
- Itprid2 (ITPR interacting domain containing 2)
- Kdm2a (lysine (K)-specific demethylase 2A)
- Kdm5c (lysine demethylase 5C)
- Kif1c (kinesin family member 1C)
- Klhl29 (kelch-like 29)
- Ldhd (lactate dehydrogenase D)
- Maml3 (mastermind like transcriptional coactivator 3)
- Map1a (microtubule-associated protein 1 A)
- Mapk6 (mitogen-activated protein kinase 6)
- Meis1 (Meis homeobox 1)
- Myt1l (myelin transcription factor 1-like)
- Nfic (nuclear factor I/C)
- Pip4k2b (phosphatidylinositol-5-phosphate 4-kinase, type II, beta)
- Plcd4 (phospholipase C, delta 4)
- Ppme1 (protein phosphatase methylesterase 1)
- Ppp2r3a (protein phosphatase 2, regulatory subunit B'', alpha)
- Ppp3cc (protein phosphatase 3, catalytic subunit, gamma isoform)
- Ptms (parathymosin)
- Ptpn6 (protein tyrosine phosphatase, non-receptor type 6)
- Rab20 (RAB20, member RAS oncogene family)
- Rasd2 (RASD family, member 2)
- Rc3h1 (RING CCCH (C3H) domains 1)
- Rela (Rela proto-oncogene, NFKB subunit)
- Relt (RELT tumor necrosis factor receptor)
- Rgp1 (RAB6A GEF compex partner 1)
- Rnf144a (ring finger protein 144A)
- Rsf1 (remodeling and spacing factor 1)
- Sema3b (sema domain, immunoglobulin domain (Ig), short basic domain, secreted, (semaphorin) 3B)
- Shisal1 (shisa like 1)
- Slc2a3 (solute carrier family 2 (facilitated glucose transporter), member 3)
- Slit1 (slit guidance ligand 1)
- Snx11 (sorting nexin 11)
- St3gal3 (ST3 beta-galactoside alpha-2,3-sialyltransferase 3)
- Stau1 (staufen double-stranded RNA binding protein 1)
- Stk39 (serine/threonine kinase 39)
- Synrg (synergin, gamma)
- Tada2a (transcriptional adaptor 2A)
- Tcf4 (transcription factor 4)
- Tlcd3b (TLC domain containing 3B)
- Tmed1 (transmembrane p24 trafficking protein 1)
- Tmed8 (transmembrane p24 trafficking protein 8)
- Tnpo1 (transportin 1)
- Tnxb (tenascin XB)
- Trim11 (tripartite motif-containing 11)
- Tspan9 (tetraspanin 9)
- Txnrd1 (thioredoxin reductase 1)
- Zbtb6 (zinc finger and BTB domain containing 6)
- Zfp609 (zinc finger protein 609)
- Zfp768 (zinc finger protein 768)
- Zmynd19 (zinc finger, MYND domain containing 19)

Predicted targets whose best site is 8mer (111):
9330151L19Rik, 9330159N05Rik, A930033H14Rik, Anapc15, Angptl7, Ankrd54, Apln, Arid5a, Atf6b, Atg4a, Atp6v0a1, B4gat1, Bcl11b, Bhlhe41, Capn6, Ccnd3, Cdc42bpg, Cdx4, Cep89, Cetn2, Chd8, Cherp, Cog8, Col17a1, Ctf1,
Dnmt3a, Dpt, Drc8, Edem1, Efnb1, Eif4b, Elavl3, Ephb4, Erf, Fgg, Fhip2b, Flrt1, Fras1, Gabbr2, Gm9821, Gpatch8, Heyl, Hspg2, Icmt, Il11ra2, Itsn2, Kcp, Kif19a, Kmt2d, Larp4b,
Leng9, Lratd1, Mast2, Mbd2, Mgat4a, Mtr, Myo9a, Mzf1, Nasp, Npffr1, Nr1h4, Nrf1, Otud7b, Otx2, Pacs1, Parm1, Pclo, Pgm2l1, Phospho1, Pianp, Plvap, Pof1b, Ppp1r9b, Prob1, Prr15l,
Psmd2, Ptprf, Rassf10, Rcsd1, Rgs7bp, Rtn4, Scn4b, Sez6, Sfn, Siral2, Sp9, Sptbn2, Strbp, Synj2, Taf7, Tet3, Tkt, Tmem151b, Tmem266, Tmem278, Tmem37, Trim56, Trim8, Trip4, Trmt61a,
Trpc7, Tsku, Uap1l1, Usp38, Vipr1, Wtap, Ypel1, Zbtb4, Zdhhc8, Zfp408, Znhit1
